Relations of Homo sapiens TRAPPC8 in curated interaction databases, through Pathway Commons

TRAPPC8 interacts with ACAT2 (BioGRID) [PMID 26186194]; ACTR2 (BioGRID) [PMID 35271311]; ARL3 (BioGRID) [PMID 35271311]; ARL8B (BioGRID) [PMID 35271311]; BARD1 (BioGRID) [PMID 22990118]; BET1 (IntAct/BioGRID) [PMID 29568061]; BMI1 (IntAct/BioGRID) [PMID 34316702]; CAD (DIP) [PMID 11805826]; CHD4 (BioGRID) [PMID 32744500]; CMBL (BioGRID) [PMID 33961781]; CUL4A (BioGRID) [PMID 32235678]; DNAJC5 (BioGRID) [PMID 33957083]; EBAG9 (BioGRID) [PMID 34079125]; EIF4B (BioGRID) [PMID 29228324]; ERGIC2 (BioGRID) [PMID 34079125]; FASN (DIP) [PMID 11805826]; FGFR1 (IntAct/BioGRID) [PMID 35384245]; FGFR2 (IntAct/BioGRID) [PMID 35384245]; FGFR4 (IntAct/BioGRID) [PMID 35384245]; FURIN (BioGRID) [PMID 34709727]; GAB2 (BioGRID) [PMID 33961781]; GJA1 (BioGRID) [PMID 34079125]; GJD3 (BioGRID) [PMID 34079125]; HNF4A (BIND) [PMID 14988562]; IFITM1 (BioGRID) [PMID 34709727].
TRAPPC8 interacts with IFITM3 (BioGRID) [PMID 34709727]; KLHL14 (BioGRID) [PMID 33961781]; KRAS (BioGRID) [PMID 35271311]; LAMP1 (IntAct/BioGRID) [PMID 29568061]; LAMP2 (BioGRID) [PMID 34079125]; LAMP3 (BioGRID) [PMID 34079125]; LAMTOR1 (BioGRID) [PMID 34079125]; MAPT (IntAct) [PMID 35063084]; MIS12 (BioGRID) [PMID 35271311]; MYL6 (BioGRID) [PMID 33961781]; NTRK1 (BioGRID) [PMID 25921289]; OTUB2 (BioGRID) [PMID 33961781]; PAXIP1 (BioGRID) [PMID 22990118]; PLEKHA4 (BioGRID) [PMID 31091453]; PRKN (BioGRID) [PMID 35256949]; RAB11A (BioGRID) [PMID 34079125]; RAB43 (BioGRID) [PMID 33961781]; RAB4A (BioGRID) [PMID 34079125]; RAB9A (BioGRID) [PMID 34079125]; SMAD4 (BioGRID) [PMID 31932471]; SSRP1 (IntAct/BioGRID) [PMID 28514442, 33961781]; STX6 (BioGRID) [PMID 34079125]; STX7 (BioGRID) [PMID 34079125]; TBC1D14 (IntAct/BioGRID) [PMID 28514442, 33961781]; TECPR1 (IntAct/BioGRID) [PMID 20562859].
TRAPPC8 interacts with TGOLN2 (IntAct/BioGRID) [PMID 29568061]; TIPARP (BioGRID) [PMID 35439318]; TKT (IntAct/BioGRID) [PMID 28514442, 33961781]; TPCN2 (IntAct/BioGRID) [PMID 28514442, 33961781]; TRAPPC1 (IntAct/DIP/BioGRID) [PMID 11805826, 28514442, 33961781, 35271311]; TRAPPC10 (DIP/BioGRID) [PMID 11805826, 21525244]; TRAPPC11 (DIP/BioGRID) [PMID 11805826, 21525244, 35271311]; TRAPPC12 (IntAct/DIP/BioGRID) [PMID 11805826, 21525244, 26186194, 28514442, 33961781]; TRAPPC13 (IntAct/DIP/BioGRID) [PMID 11805826, 21453443]; TRAPPC2 (IntAct/DIP/BioGRID) [PMID 11805826, 21525244, 28514442, 33961781, 35271311]; TRAPPC2B (IntAct/DIP/BioGRID) [PMID 11805826, 21525244, 28514442, 33961781, 35271311]; TRAPPC2L (IntAct/BioGRID) [PMID 21453443, 21525244, 33961781]; TRAPPC3 (IntAct/DIP/BioGRID) [PMID 11805826, 21453443, 21525244, 35831314]; TRAPPC3L (BioGRID) [PMID 21525244]; TRAPPC4 (DIP/BioGRID) [PMID 11805826, 21525244]; TRAPPC5 (IntAct/BioGRID) [PMID 28514442, 33961781]; TRAPPC6A (DIP) [PMID 11805826]; TRAPPC6B (BioGRID) [PMID 21525244, 33961781]; TRAPPC9 (IntAct/BioGRID) [PMID 21525244, 21858081, 35831314]; TRIM67 (BioGRID) [PMID 36215168]; UNK (BioGRID) [PMID 25737280]; USP40 (BioGRID) [PMID 35605301]; YWHAB (BioGRID) [PMID 35271311]; ZRANB1 (BioGRID) [PMID 35944360].
TRAPPC8 is in a complex with TRAPPC1 (IntAct/CORUM) [PMID 14681455, 21525244, 24917561, 27066478]; TRAPPC10 (CORUM) [PMID 21525244]; TRAPPC11 (IntAct/CORUM) [PMID 14681455, 21525244, 24917561, 27066478]; TRAPPC12 (IntAct/CORUM) [PMID 14681455, 21525244, 24917561, 27066478]; TRAPPC2 (IntAct/CORUM) [PMID 14681455, 21525244, 24917561, 27066478]; TRAPPC2B (IntAct) [PMID 14681455, 24917561, 27066478]; TRAPPC2L (IntAct/CORUM) [PMID 14681455, 21525244, 24917561, 27066478]; TRAPPC3 (IntAct/CORUM) [PMID 14681455, 21525244, 24917561, 27066478]; TRAPPC3L (CORUM) [PMID 21525244]; TRAPPC4 (IntAct/CORUM) [PMID 14681455, 21525244, 24917561, 27066478]; TRAPPC5 (IntAct/CORUM) [PMID 14681455, 21525244, 24917561, 27066478]; TRAPPC6A (IntAct/CORUM) [PMID 14681455, 21525244, 24917561, 27066478]; TRAPPC6B (CORUM) [PMID 21525244]; TRAPPC9 (CORUM) [PMID 21525244].